T-Cell Acute Lymphoblastic Leukemia
Homo sapiens, Enrichr library Elsevier Pathway Collection

Set type: genes taking part in a curated pathway
Resource: http://www.transgene.ru/disease-pathways/

Genes (103):
BMI1, TRAF6, SKP2, LAT, EP300, ADAM17, MAML1, ZAP70, MAPK1, IL7R, LYN, MALT1, MYC, RPS6KB1, LCP2, CDKN1A, DLL4, PTK2B, CCND3, JAK1, ITPR1, IL7, JAK3, BIRC5, BAX,
AKT1, BCL10, BCL2A1, BIRC3, RASGRP1, PLCB1, LCK, GSK3B, EIF4EBP1, TCF12, RPS6, BCL2L1, SHC1, EIF4E, FOXO1, FOS, STAT5B, CASP9, JAG2, MAP3K1, PDPK1, RB1, TP53, NFKBIA, RASGRF1,
FYN, ITK, MAP2K2, MTOR, CDKN2A, IL2RG, IRS1, CCND1, DLL3, SOS1, PDCD4, BAD, MAPK3, MCL1, PTEN, LYL1, CXCR4, BCL2, HIF1A, CDKN2B, GATA3, CARD11, HES1, PLCG1, RBPJ,
CXCL12, PRKCQ, MAP2K4, DLL1, FBXW7, STAT1, CCND2, STAT5A, TAL1, GRB2, NKX3-1, CDKN1B, HOXA10, JUN, JAK2, E2F1, RAF1, VAV1, MAPK8, NOTCH1, MDM2, JAG1, PLCG2, HOXA9, MAP3K7,
APAF1, NFATC1, STAT3
